Compound: cisapride
Species: Homo sapiens
Database: DSigDB
Evidence: approved drug, ChEMBL activity

Targets (1):
- KCNH2 (potassium voltage-gated channel subfamily H member 2)
